galactosylceramide metabolic process
Homo sapiens, Harmonizome dataset GO Biological Process Annotations 2025

The chemical reactions and pathways involving galactosylceramides, any compound formed by the replacement of the glycosidic hydroxyl group of a cyclic form of galactose by a ceramide group. (Gene Ontology, GO_0006681)

Link: http://amigo.geneontology.org/amigo/term/GO:0006681
Set type: biological process
Association: gene-biological process associations from curated gene annotations
Measurement: association by literature curation

Genes (8):
- B3GALT1 (beta-1,3-galactosyltransferase 1)
- B3GALT2 (beta-1,3-galactosyltransferase 2)
- B4GALT3 (beta-1,4-galactosyltransferase 3)
- FA2H (fatty acid 2-hydroxylase)
- GAL3ST1 (galactose-3-O-sulfotransferase 1)
- GALC (galactosylceramidase)
- GBA3 (glucosylceramidase beta 3 (gene/pseudogene))
- UGT8 (UDP glycosyltransferase 8)
